Organism: Homo sapiens
Source: ChEA3 tissue library, liver
Content: genes co-expressed with the factor in samples of this tissue

Co-expressed genes (300):
PNMA8A, SERPINH1, MEX3A, LLGL1, VANGL2, TUB, IGDCC4, MAGED1, CKAP4, UBE2Q2, APBB1, ZNF286A, ZNF629, DBN1, FZD7, FBXW8, HSPA12A, SELENON, LAMC1, ELOVL4, IGF2BP2, IGF2BP1, MEGF8, MFGE8, MAGED4B,
TYRO3, SH3BP1, BCORL1, PTPN13, ZNF415, NAALAD2, TRIM17, GAL3ST3, GPC3, MACROH2A2, ZMYM3, CCDC8, FKBP10, PLCG1, FAM219B, ATXN7L3, ZNF71, ATP8B2, MARCKS, TTC3, ZNF761, VAT1, USP22, SDK1, MAP9,
BCAM, HS6ST2, DIPK1B, TRIM71, RHOBTB2, ATXN7L3B, COL4A5, CCNJ, SALL4, LZTS2, HIC2, SLC39A7, DAGLA, DRAM1, MAGED2, KDM5B, WDR6, MYCN, NT5DC2, TET1, FIGNL2, PKDCC, LARP6, CD276, MTA3,
LRRC41, SLC9A7, P3H1, FAM171A2, TRPC1, SMARCA1, ASRGL1, GJA1, TM9SF4, ARID3B, EPHA4, PBX2, EXOC7, EXD2, CACHD1, BICD1, CUL7, FGD1, USP46, ARHGEF17, ZFHX2, UNC119B, MPZL1, BRSK1, ZNF607,
DPY19L3, CCDC183, GANAB, NRSN2, RASL12, NBEA, GPN2, CASK, ZNF813, BMF, COL4A6, LAMA1, IGSF3, HYCC1, ATP2B1, USP11, ITM2C, ARMCX3, SPTAN1, COL5A2, TCEAL9, MEX3C, PAPSS1, BMPR1A, RPRM,
YAP1, MYH10, ZNF614, LHFPL2, ZNF532, GLG1, CBX1, CSNK2A1, KHDRBS2, TMEM98, RP5-1187M17.10, ZNF74, IHH, FLNC, ADAMTS12, ARMCX2, SV2A, SRSF12, SOAT2, FAM168B, SYTL5, AC138028.1, TENM4, SLC9A6, NOMO1,
TNFRSF10B, EMC1, ZNF608, PRSS12, GOLGA3, ALPK3, PCDHGB7, LAMB2, RFX6, UBQLN4, ZNF154, CCDC136, APLP2, RGP1, COPG2, FBXL19, ATP9A, NECTIN2, SEPTIN2, CADM4, BCR, ZSCAN2, SMIM10L2B, POFUT2, TSPYL3,
STT3A, ALX3, ZNF711, DDOST, ZNF516, PLD2, SEC61A1, NOMO2, DUSP9, ZNF391, AMMECR1L, TMEM65, ABCC10, CNIH3, SEPTIN11, P3H3, GBF1, MLEC, SEMA3D, OR7E12P, BRPF3, TMEM237, RCN1P2, ZFP28, GTF2IP4,
COL2A1, DYNC1LI2, NAT14, GPSM1, NR6A1, PRKCSH, HYOU1, AL049829.1, TIAM2, L3MBTL1, ADCY6, SOX4, ROBO1, CTNND2, NCK2, CREB3L2, BLMH, DVL3, RCAN3, ARHGEF2, MAZ, ZNF322, MLLT11, LRP4, ARID3A,
IWS1, TUBB2B, HMGN1, FLRT2, SEC31A, FOXP4, ADD1, NFYA, PRMT2IP, NEO1, ZNF710, PLEKHH1, TRPC4, BIN1, PLXNA3, MANBA, EDC4, AGO1, RAB34, FLRT3, RPN2, AFP, HDAC2, TMEM184B, CTNNB1,
HDLBP, ZNF229, IGDCC3, ERVMER34-1, TMEM260, TRIOBP, GALNT7, ASXL1, CRIPTOP7, ZNF550, HOXA1, NSUN7, CIB2, BDNF, MEAK7, SMIM10L2A, EFNB2, CTD-2331H12.8, PPP4R1, PFN2, PLXNA1, ZNF518B, MAP4K5, SLC25A36, ZKSCAN7,
E2F5, NLGN2, CRISPLD1, MRPS6, ALDH18A1, PGBD1, BET1L, DEF8, MYL6B, FRAS1, MYRF, PLPPR3, SLC29A2, BDKRB1, MOV10, RCBTB1, VWA5B2, EXT2, PLEKHA8, MORF4L1, MIER2, PI4KAP2, TMEM167A, OS9, MOSPD1

Transcription factor: SALL2 (spalt like transcription factor 2)
